# PURG (purine rich element binding protein G)

Organism: Homo sapiens
Source: ChEA3 tissue library, osteoblast
Content: genes co-expressed with the factor in samples of this tissue

Co-expressed genes (300):
PRDM11, COL9A2, PCDHA2, PKIB, PCDHAC2, SERPINA3, PCDHA12, CYTL1, FBLL1, MMP23A, TRIL, IGFBP2, PCDHA5, LAMP3, B3GNT5, KLF2P1, FNBP1L, MDFI, OPN3, PCDHA14, ABCC6P2, SINHCAFP1, BFSP1, PCDHB2, PCDHAC1,
RPL26P19, FAR2P2, FIBIN, KCNH8, MCRIP2P1, PCDHGA3, POTEF, BMS1P10, FAR2P1, AC104131.1, TSC22D3, B4GALNT4, MPP7, FAR2P4, ZNF467, ZBED8, ISYNA1, PCDHA3, NSMF, PDGFRL, ME1, HMGN2P15, COL9A3, SDK1, SCRG1,
CMTM8, TNFRSF6B, SOWAHB, FBXO2, SLC29A2, IL31RA, SLC16A12, POGLUT2, F2RL2, KBTBD3, CLSTN2, KLHL4, AC018755.16, CYS1, CDC42EP5, COL4A5, CHURC1, ACHE, TM6SF1, ITM2C, CACNA1H, SPON2, IGF2BP3, ZBTB46, INPP5F,
CMTM3, CTD-2138O14.1, MATN3, H3C9P, PCDHGB6, TJP3, PCDHA11, LIMD2, RP11-550F7.1, BRSK2, RPL29P33, ACTR10, RP11-17M15.2, CALY, ST6GAL2, DSC3, RAB9B, XKR6, MMP23B, H1-12P, SLC7A10, SYT16, DMD, GLIS1, TLL1,
FKBP5, TLR9, GLRA4, REEP6, NPW, GOLPH3, PCDHA7, SOWAHD, RAC3, SLCO6A1, RGPD2, FOXN3, CABLES1, ALOX5AP, RBM46, RP11-350D17.3, OSTC, NPY1R, LAMA5, KLF2P4, DSC2, CBY3, PDZD2, IGF2BP1, CTD-2544L4.1,
OR51E1, SPINK5, RP11-359E7.3, AGTR1, EPB41L5, COL8A1, RAB4A, TACSTD2, INKA1, CTB-50E14.5, FZD2, COL4A6, RAP1GDS1, ACTG2, AL034550.1, FAM89B, NMNAT3, GLP2R, SPARCL1, PAIP1, KRT8, RP3-497J21.1, KRT8P42, STK10, SPOP,
LGI3, MIR1915HG, PRSS35, FBN2, TLE2, SMARCA1, MDGA2, ZNF358, CTXN1, CYP4F62P, PFN2, RPS3AP25, GLT8D2, ADPRM, AFAP1L2, DNM3, MCEE, TCF7L1, RGPD1, RP11-288C17.1, GBX2, COL21A1, SFRP2, SOX18, SCAND3,
ZNF232, BNIP3P4, ZNF860, MMRN1, IGFBP7, PGBD4P8, PAPPA, CTD-2313J17.3, DDX11L16, RP11-460N11.2, ZNF853, PLCB2, HIF3A, SLC18A3, BEX4, PELI1, AC010091.1, IFITM5, RP11-213G2.3, CDC34, LYPD4, PMS2P1, UNC5CL, SP8, EEF1B2P3,
ATE1OSP, GUCY1A2, CHAT, MGST2, BMS1P9, RP11-266L9.4, ZNF711, PRR15, TFAP2B, CDKN1C, NRK, GDE1, RP11-475C16.1, ZFP42, TSPAN15, HESX1, BUD13P1, ACTRT3, PAPLN, RASGRP2, TMEM125, PCDH7, ANXA2R, RPL17-C18orf32, MAP1LC3A,
ADCY5, RP3-514P16.1, PCBP3, RP11-89K11.1, DCHS2, TGFB2, PKP2, ASPN, LRRTM3, DPH3, SLC13A1, TMEM63C, RAD51AP2, NEBL, AP000619.5, TSPAN12, ATP2B3, IP6K3, ATRNL1, CERS4, RPL15P3, IQSEC3P1, SH2D3C, NAALAD2, MAGED2,
CILP2, SETP3, EIF1B, DUSP23, RASA4CP, TBX1, FCGBP, SEPTIN4, PCDHA6, DYSF, IGDCC4, LHX8, SIRAL1, FAM89A, POTEE, CRACDL, HACD2, DEXI, SIX1, NDST3, TRAPPC2B, GRM4, MTX1LP, RNF152, AC087650.1,
FLYWCH2, TMEM187, ADAM23, RERG, TSPAN5, CLDN1, SLC25A23, NKX6-2, RP11-413E6.11, TRIM71, TRIM36, CDPF1, CDH20, NEFL, RASL10B, TMCO1, GP1BB, FILIP1L, SLC6A9, FSTL5, RP11-101E3.5, KRT18P14, RP11-12M9.3, CALCR, ITGB4
